YHP1 (Yhp1p)
Saccharomyces cerevisiae, TFLink, small-scale evidence

Targets (3):
- IME1 (transcription factor IME1): enzymatic study [Yeastract]; PMID 10705372, 24170807
- MCM3 (MCM DNA helicase complex subunit MCM3): array technology,chromatin immunoprecipitation assay,electrophoretic mobility shift assay,nuclease assay [Yeastract]; PMID 12464633, 24714560, 24170807
- SWI4 (SBF complex DNA-binding subunit SWI4): array technology,nuclease assay [Yeastract]; PMID 12464633, 24170807
